Set: microtubule cytoskeleton organization involved in mitosis (GO:1902850)
Species: Drosophila melanogaster
Database: FlyEnrichr library GO Biological Process 2018
Set type: genes annotated to a Gene Ontology biological process

Genes (51):
alphaTub67C Arl2 asp aurA aurB ball baz CG9286 chb Chro cv-c DCTN2-p50 del Det dgt3 dgt4 dgt5 dgt6 Dhc64C dpa Eb1 feo gammaTub23C gammaTub37C insc
Invadolysin jar Klp10A Klp3A Klp61F Klp67A Lkb1 mars mei-38 Mink ncd nudE Orc2 Orc5 pav PCNA pins ric8a Slik sub Sumo tacc Tap42 Tbcd Wdr62
wisp
